Organism: Mus musculus
Source: Gene Ontology annotations
Aspect: biological process
Evidence codes: IBA biological aspect of ancestor; IDA direct assay; IEA electronic annotation; ISO sequence orthology

Genes annotated directly (2):
- Ifng (interferon gamma): acts upstream of or within, IDA PMID:17277142
- Eomes (eomesodermin): involved in, IDA PMID:14605368; IBA; IEA; ISO

GO term: CD8-positive, alpha-beta T cell differentiation involved in immune response
The process in which an antigenically naive CD8-positive, alpha-beta T cell acquires the specialized features of an effector, regulatory, or memory T cell as part of an immune response. Effector T cells include cells which provide T cell help or exhibit cytotoxicity towards other cells.
Identifier: GO:0002302
Parent terms: is a alpha-beta T cell activation involved in immune response; is a T cell differentiation involved in immune response; is a CD8-positive, alpha-beta T cell differentiation
